# positive regulation of macrophage migration

Organism: Homo sapiens
Source: Gene Ontology annotations
Aspect: biological process
Evidence codes: IEA electronic annotation; IMP mutant phenotype; ISS sequence or structural similarity

Any process that activates or increases the frequency, rate or extent of macrophage migration.

Genes annotated directly (3):
- CSF1 (colony stimulating factor 1): involved in, IMP PMID:24415783
- MMP14 (matrix metallopeptidase 14): involved in, IEA
- RTN4 (reticulon 4): involved in, ISS

Further genes annotated to more specific terms (23):
- CCL3 (C-C motif chemokine ligand 3)
- CSF1R (colony stimulating factor 1 receptor)
- MSTN (myostatin)
- THBS1 (thrombospondin 1)
- C5AR1 (complement C5a receptor 1)
- MAPK1 (mitogen-activated protein kinase 1)
- P2RX4 (purinergic receptor P2X 4)
- CX3CL1 (C-X3-C motif chemokine ligand 1)
- CMKLR1 (chemerin chemokine-like receptor 1)
- TNFSF18 (TNF superfamily member 18)
- MDK (midkine)
- IL34 (interleukin 34)
- AKIRIN1 (akirin 1)
- PTK2 (protein tyrosine kinase 2)
- CCL2 (C-C motif chemokine ligand 2)
- CCL5 (C-C motif chemokine ligand 5)
- RARRES2 (retinoic acid receptor responder 2)
- TRPV4 (transient receptor potential cation channel subfamily V member 4)
- TREM2 (triggering receptor expressed on myeloid cells 2)
- C3AR1 (complement C3a receptor 1)
- P2RY12 (purinergic receptor P2Y12)
- MAPK3 (mitogen-activated protein kinase 3)
- CXCL17 (C-X-C motif chemokine ligand 17)

Identifier: GO:1905523
Synonyms: up regulation of macrophage migration; up-regulation of macrophage migration; upregulation of macrophage migration
Parent terms: is a positive regulation of mononuclear cell migration; is a regulation of macrophage migration
Regulates: positively regulates macrophage migration
Child terms with annotated genes: positive regulation of macrophage chemotaxis (19); positive regulation of microglial cell migration (6)
